Cell type: immature B cell, blood pelvis
Species: Homo sapiens
Database: Human Reference Atlas ASCT+B tables
Located in: Blood
Organ: blood pelvis
References: https://doi.org/10.3389/fimmu.2012.00302

Gene markers (4):
- IGHM (immunoglobulin heavy constant mu)
- CD19 (CD19 molecule)
- MS4A1 (membrane spanning 4-domains A1)
- PAX5 (paired box 5)

Protein markers (5):
CD10+ CD19+ CD20+ IgM+/- IgD+/-
